omega-6 fatty acid desaturase activity (GO:0045485)
Homo sapiens, miEAA, GO Annotations indirect mature

microRNAs (65):
hsa-miR-544a, hsa-miR-4772-3p, hsa-miR-6763-3p, hsa-miR-6736-3p, hsa-miR-4776-5p, hsa-miR-4768-3p, hsa-miR-6875-3p, hsa-miR-6805-3p, hsa-miR-219b-3p, hsa-miR-665, hsa-miR-1-3p, hsa-miR-671-3p, hsa-miR-520a-5p, hsa-miR-4691-5p, hsa-miR-6801-3p, hsa-miR-8057, hsa-miR-660-3p, hsa-miR-3180-5p, hsa-miR-6810-3p, hsa-miR-4695-5p, hsa-miR-4797-5p, hsa-miR-6752-3p, hsa-miR-218-5p, hsa-miR-5691, hsa-miR-6165,
hsa-miR-1913, hsa-miR-129-5p, hsa-miR-4695-3p, hsa-miR-6792-3p, hsa-miR-4524a-3p, hsa-miR-155-5p, hsa-miR-324-3p, hsa-miR-658, hsa-miR-215-5p, hsa-miR-5587-3p, hsa-miR-5007-5p, hsa-miR-711, hsa-miR-6734-3p, hsa-miR-6787-3p, hsa-miR-4707-5p, hsa-miR-642a-5p, hsa-miR-6840-3p, hsa-miR-4448, hsa-miR-25-5p, hsa-miR-4758-3p, hsa-miR-212-5p, hsa-miR-3189-5p, hsa-miR-192-5p, hsa-miR-6793-3p, hsa-miR-6890-3p,
hsa-miR-4722-5p, hsa-miR-1470, hsa-miR-4667-3p, hsa-miR-335-5p, hsa-miR-5699-5p, hsa-miR-924, hsa-miR-1306-5p, hsa-miR-302f, hsa-miR-3667-3p, hsa-miR-4778-3p, hsa-miR-3672, hsa-miR-4535, hsa-miR-525-5p, hsa-miR-8055, hsa-miR-6864-3p
